Organism: Homo sapiens
Source: Gene Ontology annotations
Aspect: biological process
Evidence codes: IGI genetic interaction; TAS traceable author statement

Genes annotated directly (3):
- SHC1 (SHC adaptor protein 1): involved in, IGI with RNAcentral:URS000059311D_9606 (occurs in mononuclear cell of bone marrow) PMID:24177325
- MIR27B (microRNA 27b): involved in, IGI with SHC1 (occurs in mononuclear cell of bone marrow) PMID:24177325
- BST1 (bone marrow stromal cell antigen 1): involved in, TAS (occurs in myeloid cell) PMID:23576305

Further genes annotated to more specific terms (29):
AGT, APP, ATOX1, ATP7A, BMP7, CD177, CD36, CLEC7A, CRP, CYBA, DHFR, ELAVL1, F2RL1, FBLN5, FPR2, GCH1, GNAI2, GSTP1, ITGAM, ITGB2, MAPT, NFE2L2, PON3, PRKCD, PRKCE,
SOD1, SYK, TGFB1, TYROBP

GO term: regulation of superoxide metabolic process
Any process that modulates the rate, frequency, or extent of superoxide metabolism, the chemical reactions and pathways involving superoxide, the superoxide anion O2- (superoxide free radical), or any compound containing this species.
Identifier: GO:0090322
Synonyms: regulation of superoxide metabolism
Parent terms: is a regulation of reactive oxygen species metabolic process
Regulates: regulates superoxide metabolic process
Child terms with annotated genes: regulation of superoxide anion generation (21); regulation of removal of superoxide radicals (8)
